# ZNF254 (zinc finger protein 254)

Organism: Homo sapiens
Source: ChEA3 tissue library, all tissues
Content: genes co-expressed with the factor in samples of this tissue

Co-expressed genes (300):
RP11-177A2.5, COLQ, SWT1, PGGT1B, AC004076.9, ZNF708, DDX52, CRYZL1, CXADR, ZNF124, TIA1, PTBP2, ZNF260, FNBP1L, CBX5, ARMH4, SOX11, H3-3B, RO60, RCN2, EEF1AKMT2, KATNBL1, ZNF43, CERS5, PRKN,
KATNAL2, ZNF737, SCRN3, CCDC90B, ZNF286A, TULP4, ZSCAN30, WNK3, MRPL42, NHSL1, HDAC2, KDM5B, ZNF738, SKIDA1, HNRNPDL, ZNF713, HDAC9, BTF3L4, MARCHF7, SUGT1, ZNF714, ZNF135, TET1, FZD3, NREP,
ANKRD10, ZNF763, HSDL1, ZNF626, NSUN6, ZNF347, PIGHP1, MLLT11, CD200, ZNF462, SRP9, PAIP2, RXFP1, SMARCE1, ZNF430, ZNF292, WSB1, ZNF675, SSBP2, TOGARAM1, GS1-124K5.2, PCDHB2, LHFPL5, SANBR, ZNF519,
ZNF486, SMARCAD1, GPRASP3, NR2C1, RPAP2, ETAA1, MYEF2, AL645728.1, ZNF91, MBD5, OLA1P3, RPGRIP1L, ZNF814, CRMP1, AC008592.3, RP11-58A17.3, SETBP1, EPHA3, UBE2E3, STMN1, STK32B, PSMC6, CEP95, MARCHF6, ATAT1,
OSBPL9P4, MOB4, SOX4, ZNF677, ZNF121, GSTA4, ZNF382, IFT81, CHD9, DERL2, PPIP5K2, BOLA2P3, P2RX5-TAX1BP3, HLTF, ARID2, MORF4L1, TMEM169, RSPRY1, PXYLP1, TUBA1A, PFN2, TOP2B, ZNF680, MAP2, CEP170,
PSMC1P1, CACUL1, TRO, LINC02210, C3orf49, SKP1, TP53INP1, RFTN2, ZNF37BP, SLC16A14, CTC-281F24.3, AC092646.2, SPATA6, ZNF442, MTF2, DCAF13P1, ELMOD2, PMS1, ZNF658, ZNF770, FAM110B, MAP3K13, HDX, ATRX, MMS22L,
GNG2, FAM227A, STXBP4, PCDHA4, CSRNP3, DCAF13P3, GDAP1, LAMTOR3, ZNF529, ASB3, ZFP14, TCF23, METTL6, CCSER1, ZNF233, PGAP1, STRC, HUNK, LRIG2, VEZT, RP11-307A17.2, ACVR2A, ZBTB8B, SUMO2, N4BP2,
CHD7, PDS5B, ELOVL6, EIF1B, PDE6A, CBR4, PPIL4, RP11-455G16.1, LRRC49, MARCKS, HDIP1, SRSF6, ZNF682, HACD3, ZNF417, CEP290, LRCH3, ZNF674, ZDHHC17, KLHL28, KLHL7, DRAXIN, DPH6, ZNF16, THAP6,
ST8SIA2, RFX3, RBM28, ZNF549, MARK1, AC118758.1, PRH1, TRAPPC13, PDIK1L, ZNF138, ZNF253, HECTD2, ETV1, MPPED2, TAF7, SRP14, MRFAP1L1, CEACAM22P, IARS2P1, RP11-646I6.3, SRSF3, GGT2P, GGPS1, ZBTB33, MDM4,
ZDHHC15, VPS45, GTF2IP7, MLLT3, CA14, YWHAQP5, FGF13, ELAVL2, ZNF8, RPL17P50, RP1-27O5.3, SLC30A7, TCERG1, ENAH, ZNF90P2, DDX5, LRRTM4, PLEKHD1, ARID4B, TBC1D32, CALM2, ZNF891, RP11-551L14.4, RP4-635E18.9, C18orf54,
POU5F2, RP3-393P12.1, DOCK7, DPYSL2, BRD3, ZNF117, DNAJC18, NHLRC3, CEP43, CCND2, ZNF681, PHIP, G2E3, ZNF826P, NUDCD2, CREB1, MRPL32, LCORL, TMSB15A, BAZ2B, DCLRE1C, EID1, TAGLN3, SMARCA5, AL365202.1,
PAPOLG, FER1L5, COG3, C18orf32, SNCAIP, SMIM8, TNKS, MAP1B, ZNF880, YWHAQ, ZNF286B, USP49, C6orf62, ORC4, SKA2, TCF4, ABI2, EIF4E, FSIP2, HTN1, JAKMIP2, RANBP17, ZNF555, KIF3A, ZC2HC1A
